# Paramyotonia congenita of Von Eulenburg

Organism: Homo sapiens
Source: Orphanet rare diseases and associated genes

A rare genetic skeletal muscle ion channel disorder, part of the non-dystrophic myotonias, characterized by exercise and/or cold-exacerbated myotonia.

Associated genes (1):
- SCN4A (sodium voltage-gated channel alpha subunit 4): disease-causing germline mutation(s), PMID:10369308

Identifier: ORPHA:684
Parent terms: is a Neurological muscular channelopathy due to a genetic sodium channel defect; is a Myotonic syndrome
